Acromicric Dysplasia
Homo sapiens, Harmonizome dataset DisGeNET Gene-Disease Associations

Acromicric dysplasia is a rare bone dysplasia characterized by short stature, short hands and feet, mild facial dysmorphism, and characteristic X-ray abnormalities of the hands. (Orphanet Rare Disease Ontology, Orphanet_969)

Link: https://www.disgenet.org/browser/0/1/0/C0265287
Set type: disease
Association: gene-disease associations curated from genetic association studies
Measurement: genetic association by data aggregation from genome-wide association and other genetic association studies

Genes (15):
- ADAMTS1 (ADAM metallopeptidase with thrombospondin type 1 motif 1)
- ADAMTS10 (ADAM metallopeptidase with thrombospondin type 1 motif 10)
- ADAMTSL2 (ADAMTS like 2)
- EGF (epidermal growth factor)
- FBN1 (fibrillin 1)
- HERC2 (HECT and RLD domain containing E3 ubiquitin protein ligase 2)
- HSPB3 (heat shock protein family B (small) member 3)
- LTBP3 (latent transforming growth factor beta binding protein 3)
- MAGEL2 (MAGE family member L2)
- MKRN3 (makorin ring finger protein 3)
- NDN (necdin, MAGE family member)
- NPAP1 (nuclear pore associated protein 1)
- SMAD2 (SMAD family member 2)
- SNRPN (small nuclear ribonucleoprotein polypeptide N)
- TGFB1 (transforming growth factor beta 1)
